# MLH1

Organism: Homo sapiens
Source: Harmonizome dataset MSigDB Cancer Gene Co-expression Modules
Set type: co-expressed gene
Association: gene-gene associations by co-expression of genes across collections of microarray samples
Measurement: gene expression by microarray or RNA-seq

mutL homolog 1. This gene was identified as a locus frequently mutated in hereditary nonpolyposis colon cancer (HNPCC). It is a human homolog of the E. coli DNA mismatch repair gene mutL, consistent with the characteristic alterations in microsatellite sequences (RER+phenotype) found in HNPCC. Alternative splicing results in multiple transcript variants encoding distinct isoforms. Additional transcript variants have been described, but their full-length natures have not been determined.[provided by RefSeq, Nov 2009] (NCBI Entrez Gene Database, 4292)

Genes (42):
NUP153, ILF2, SLBP, SNRPD3, NUP107, SSRP1, SERBP1, MRPL42, MCM3, SNRPE, NDC80, MSH6, NUCLEOLIN, FANCI, USP1, SRSF1, CCT5, LRPPRC, CBX3, MLH1, RBMX, TCP1, RTRAF, CCT2, KNTC1,
TCERG1, SUPT16H, EIF2S1, HNRNPA3, PTGES3, DKC1, MSH2, HNRNPA2B1, U2SURP, RBBP4, KARS1, H2AZ1, CNOT1, SMC3, PA2G4, SNRPD1, RFC4

Link: http://www.broadinstitute.org/gsea/msigdb/cards/GNF2_MLH1
